negative regulation of exosomal secretion (GO:1903542)
Mus musculus, miEAA, GO Annotations indirect mature

microRNAs (5):
mmu-miR-125b-5p, mmu-miR-223-3p, mmu-miR-329-3p, mmu-miR-362-3p, mmu-miR-466i-3p
